Phenotype: Spasticity (part 3 of 3)
Species: Homo sapiens
Database: Human Phenotype Ontology gene annotations
Description: A motor disorder characterized by a velocity-dependent increase in tonic stretch reflexes with increased muscle tone, exaggerated (hyperexcitable) tendon reflexes.
Identifier: HP:0001257
Synonyms: Involuntary muscle stiffness, contraction, or spasm; Muscle spasticity; Muscular spasticity
Parent terms: is a Hypertonia; is a Upper motor neuron dysfunction
Child terms with annotated genes: Spastic gait (83); Opisthotonus (68); Progressive spasticity (32); Spastic dysarthria (26); Spasticity of facial muscles (2); Spasticity of pharyngeal muscles (1); Appendicular spasticity (466)

Genes with this phenotype in their diseases, continued:
- PRKN: Young-onset Parkinson disease (ORPHA:2828, occasional)
- PRNP: Gerstmann-Straussler-Scheinker syndrome (OMIM:137440)
- PRPH: Amyotrophic lateral sclerosis (ORPHA:803, frequent); amyotrophic lateral sclerosis type 1 (OMIM:105400)
- PSAP: Metachromatic leukodystrophy, adult form (ORPHA:309271, occasional); Metachromatic leukodystrophy, juvenile form (ORPHA:309263, occasional); Metachromatic leukodystrophy, late infantile form (ORPHA:309256, occasional); 1 more
- PTCH1: Midline interhemispheric variant of holoprosencephaly (ORPHA:93926, frequent); Lobar holoprosencephaly (ORPHA:93924, occasional); Alobar holoprosencephaly (ORPHA:93925, frequent); 1 more
- PTPMT1: neurodevelopmental disorder with ataxia and brain abnormalities (OMIM:621199, 3/3)
- PTPN23: neurodevelopmental disorder and structural brain anomalies with or without seizures and spasticity (OMIM:618890, 1/1)
- PTRHD1: neurodevelopmental disorder with early-onset parkinsonism and behavioral abnormalities (OMIM:620747, 1/1)
- PYCR2: PYCR2-related microcephaly-progressive leukoencephalopathy (ORPHA:481152, frequent); leukodystrophy, hypomyelinating, 10 (OMIM:616420)
- RAB11B: neurodevelopmental disorder with ataxic gait, absent speech, and decreased cortical white matter (OMIM:617807, 2/4)
- RAB18: Micro syndrome (ORPHA:2510, very frequent)
- RAB27A: Griscelli syndrome type 2 (OMIM:607624)
- RAB3A: Spinocerebellar ataxia 52 (OMIM:621535, 1/6)
- RAB3GAP1: Micro syndrome (ORPHA:2510, very frequent)
- RAB3GAP2: Micro syndrome (ORPHA:2510, very frequent)
- RAD50: Nijmegen breakage syndrome-like disorder (OMIM:613078, 1/1)
- RALGAPA1: neurodevelopmental disorder with hypotonia, neonatal respiratory insufficiency, and thermodysregulation (OMIM:618797, 2/4)
- RANBP2: Familial acute necrotizing encephalopathy (ORPHA:88619, frequent)
- RARS2: pontocerebellar hypoplasia type 6 (OMIM:611523, 1/3)
- RBMX (RNA binding motif protein X-linked): intellectual developmental disorder, X-linked, syndromic, Gustavson type (OMIM:309555); Severe X-linked intellectual disability, Gustavson type (ORPHA:3078, frequent)
- REEP2: spastic paraplegia 72b, autosomal recessive (OMIM:620606, 4/4); hereditary spastic paraplegia 72 (OMIM:615625, 13/14)
- RETREG1: neuropathy, hereditary sensory and autonomic, type 2B (OMIM:613115, 1/1)
- RFC2: Williams syndrome (ORPHA:904, frequent)
- RFT1: RFT1-congenital disorder of glycosylation (OMIM:612015)
- RHOBTB2: Early infantile developmental and epileptic encephalopathy (ORPHA:1934, occasional)
- RLIM: intellectual disability, X-linked 61 (OMIM:300978)
- RNASEH2A: Aicardi-Goutieres syndrome 4 (OMIM:610333); Aicardi-Goutières syndrome (ORPHA:51, very frequent)
- RNASEH2B: Aicardi-Goutières syndrome (ORPHA:51, very frequent)
- RNASEH2C (ribonuclease H2 subunit C): Aicardi-Goutieres syndrome 3 (OMIM:610329); Aicardi-Goutières syndrome (ORPHA:51, very frequent)
- RNASET2 (ribonuclease T2): cystic leukoencephalopathy without megalencephaly (OMIM:612951, 6/7)
- RNF113A: Trichothiodystrophy (ORPHA:33364, occasional)
- RNF13: RNF13-related severe early-onset epileptic encephalopathy (ORPHA:544503, frequent)
- RNU4-2: neurodevelopmental disorder with hypotonia, brain anomalies, distinctive facies, and absent language (OMIM:620851, 1/10)
- RNU4ATAC: Microcephalic osteodysplastic primordial dwarfism types I and III (ORPHA:2636, very frequent)
- RNU7-1: Aicardi-Goutieres syndrome 9 (OMIM:619487, 4/16); Aicardi-Goutières syndrome (ORPHA:51, very frequent)
- ROGDI: Amelocerebrohypohidrotic syndrome (ORPHA:1946, very frequent); amelocerebrohypohidrotic syndrome (OMIM:226750)
- RPIA (ribose 5-phosphate isomerase A): ribose-5-P isomerase deficiency (OMIM:608611)
- RRP12: Idiopathic Basal Ganglia Calcification 11 (OMIM:621452, 2/5)
- RTTN: microcephalic primordial dwarfism due to RTTN deficiency (OMIM:614833, 1/4); Microcephalic cortical malformations-short stature due to RTTN deficiency (ORPHA:468631, occasional)
- RUSC2: intellectual developmental disorder, autosomal recessive 61 (OMIM:617773, 2/3)
- SACS: Charlevoix-Saguenay spastic ataxia (OMIM:270550); Autosomal recessive spastic ataxia of Charlevoix-Saguenay (ORPHA:98, frequent)
- SAMHD1: Aicardi-Goutieres syndrome 5 (OMIM:612952, 5/16); Aicardi-Goutières syndrome (ORPHA:51, very frequent)
- SATB1: developmental delay with dysmorphic facies and dental anomalies (OMIM:619228, 10/36); KOHLSCHUTTER-TONZ SYNDROME-LIKE (OMIM:619229, 3/16)
- SCAPER: Bardet-Biedl syndrome (ORPHA:110, occasional)
- SCLT1: Bardet-Biedl syndrome (ORPHA:110, occasional)
- SCN1A: Non-specific early-onset epileptic encephalopathy (ORPHA:442835, occasional)
- SCN1B: developmental and epileptic encephalopathy, 52 (OMIM:617350); Early infantile developmental and epileptic encephalopathy (ORPHA:1934, occasional)
- SCN2A: Early infantile developmental and epileptic encephalopathy (ORPHA:1934, occasional)
- SCN3A (sodium voltage-gated channel alpha subunit 3): Non-specific early-onset epileptic encephalopathy (ORPHA:442835, occasional)
- SCN8A: Non-specific early-onset epileptic encephalopathy (ORPHA:442835, occasional)
- SCYL1: acute infantile liver failure-cerebellar ataxia-peripheral sensory motor neuropathy syndrome (OMIM:616719, 1/3); Acute infantile liver failure-cerebellar ataxia-peripheral sensory motor neuropathy syndrome (ORPHA:466794, very rare)
- SCYL2: arthrogryposis multiplex congenita 4, neurogenic, with agenesis of the corpus callosum (OMIM:618766, 6/6)
- SDCCAG8: Bardet-Biedl syndrome (ORPHA:110, occasional)
- SDHA: Isolated succinate-CoQ reductase deficiency (ORPHA:3208, frequent); mitochondrial complex II deficiency, nuclear type 1 (OMIM:252011)
- SDHAF1: Isolated succinate-CoQ reductase deficiency (ORPHA:3208, frequent)
- SDHB: mitochondrial complex 2 deficiency, nuclear type 4 (OMIM:619224, 4/5); Isolated succinate-CoQ reductase deficiency (ORPHA:3208, frequent)
- SDHD: Isolated succinate-CoQ reductase deficiency (ORPHA:3208, frequent)
- SEL1L: progressive ataxia absent speech neurodevelopmental disorder with poor growth and dysmorphic facies (OMIM:621067, 1/1)
- SEPSECS: Pontocerebellar hypoplasia type 2 (ORPHA:2524, occasional)
- SERAC1: 3-methylglutaconic aciduria with deafness, encephalopathy, and Leigh-like syndrome (OMIM:614739, 13/14)
- SETBP1: Schinzel-Giedion syndrome (ORPHA:798, very rare)
- SETD5: Distal deletion 3p syndrome (ORPHA:1620, occasional)
- SHH: Midline interhemispheric variant of holoprosencephaly (ORPHA:93926, frequent); Lobar holoprosencephaly (ORPHA:93924, occasional); Alobar holoprosencephaly (ORPHA:93925, frequent); 1 more
- SIK1 (salt inducible kinase 1): Early infantile developmental and epileptic encephalopathy (ORPHA:1934, occasional)
- SIL1: Marinesco-Sjögren syndrome (ORPHA:559, frequent); Marinesco-Sjogren syndrome (OMIM:248800, 4/9)
- SIX3: Midline interhemispheric variant of holoprosencephaly (ORPHA:93926, frequent); Lobar holoprosencephaly (ORPHA:93924, occasional); Alobar holoprosencephaly (ORPHA:93925, frequent); 1 more
- SLC12A2: Delpire-McNeill syndrome (OMIM:619083)
- SLC12A6: Charcot-Marie-Tooth disease, axonal, IIa 2II (OMIM:620068, 1/3)
- SLC13A5: Non-specific early-onset epileptic encephalopathy (ORPHA:442835, occasional); Amelocerebrohypohidrotic syndrome (ORPHA:1946, very frequent); developmental and epileptic encephalopathy, 25 (OMIM:615905)
- SLC16A2: Allan-Herndon-Dudley syndrome (ORPHA:59, frequent)
- SLC17A5: Salla disease (OMIM:604369)
- SLC1A2: Non-specific early-onset epileptic encephalopathy (ORPHA:442835, occasional); developmental and epileptic encephalopathy, 41 (OMIM:617105, occasional)
- SLC1A4: spastic tetraplegia-thin corpus callosum-progressive postnatal microcephaly syndrome (OMIM:616657, 2/2)
- SLC25A10: mitochondrial DNA depletion syndrome 19 (OMIM:618972, 1/1)
- SLC25A12: developmental and epileptic encephalopathy, 39 (OMIM:612949, 1/1)
- SLC25A15: ornithine translocase deficiency (OMIM:238970)
- SLC25A22: Early infantile developmental and epileptic encephalopathy (ORPHA:1934, occasional); developmental and epileptic encephalopathy, 3 (OMIM:609304, 4/4)
- SLC25A46: Pontocerebellar hypoplasia type 1 (ORPHA:2254, occasional)
- SLC2A1: Classic glucose transporter type 1 deficiency syndrome (ORPHA:71277, very frequent); Stomatin-Deficient Cryohydrocytosis with Mental Retardation, Seizures, Cataracts, and Massive Hepatosplenomegaly (OMIM:608885); encephalopathy due to GLUT1 deficiency (OMIM:606777)
- SLC32A1: Early infantile developmental and epileptic encephalopathy (ORPHA:1934, occasional)
- SLC38A3: Non-specific early-onset epileptic encephalopathy (ORPHA:442835, occasional)
- SLC39A14 (solute carrier family 39 member 14): hypermanganesemia with dystonia 2 (OMIM:617013, 3/10); Dystonia-parkinsonism-hypermanganesemia syndrome (ORPHA:521406, frequent)
- SLC5A6 (solute carrier family 5 member 6): neurodegeneration, infantile-onset, biotin-responsive (OMIM:618973, 1/2)
- SLC6A5: Hereditary hyperekplexia (ORPHA:3197, very frequent)
- SLC6A8: creatine transporter deficiency (OMIM:300352)
- SLITRK2: intellectual developmental disorder, X-linked 111 (OMIM:301107, 2/8)
- SMC1A: Atypical Rett syndrome (ORPHA:3095, frequent); Semilobar holoprosencephaly (ORPHA:220386, frequent)
- SMPD1: Chronic neurovisceral acid sphingomyelinase deficiency (ORPHA:618891, occasional); Niemann-Pick disease type A (OMIM:257200)
- SNAPC4: neurodevelopmental disorder with motor regression, progressive spastic paraplegia, and oromotor dysfunction (OMIM:620515, 4/4)
- SNCA: Young-onset Parkinson disease (ORPHA:2828, occasional); Parkinsonian-pyramidal syndrome (ORPHA:171695, frequent)
- SNORD118 (small nucleolar RNA, C/D box 118): Leukoencephalopathy with calcifications and cysts (ORPHA:542310, occasional); leukoencephalopathy with calcifications and cysts (OMIM:614561, 6/40)
- SNX14: Intellectual disability-coarse face-macrocephaly-cerebellar hypotrophy syndrome (ORPHA:397709, occasional); autosomal recessive spinocerebellar ataxia 20 (OMIM:616354)
- SOD1: Amyotrophic lateral sclerosis (ORPHA:803, frequent); amyotrophic lateral sclerosis type 1 (OMIM:105400)
- SON: ZTTK syndrome (OMIM:617140, 1/6); ZTTK syndrome (ORPHA:500150, occasional)
- SOX10: PCWH syndrome (OMIM:609136, 2/3); Peripheral demyelinating neuropathy-central dysmyelinating leukodystrophy-Waardenburg syndrome-Hirschsprung disease (ORPHA:163746, very frequent)
- SPART: Autosomal recessive spastic paraplegia type 20 (ORPHA:101000, frequent)
- SPAST: Autosomal dominant spastic paraplegia type 4 (ORPHA:100985, frequent)
- SPG11: amyotrophic lateral sclerosis type 5 (OMIM:602099)
- SPG21: Autosomal recessive spastic paraplegia type 21 (ORPHA:101001, frequent)
- SPG7: Primary lateral sclerosis (ORPHA:35689, very frequent)
- SPOUT1: neurodevelopmental disorder with poor growth, seizures, and brain abnormalities (OMIM:621154, 12/12)
- SPR: dopa-responsive dystonia due to sepiapterin reductase deficiency (OMIM:612716, 2/2)
- SPTBN1: developmental delay, impaired speech, and behavioral abnormalities (OMIM:619475, 1/29)
- SPTBN2: autosomal recessive spinocerebellar ataxia 14 (OMIM:615386, occasional); Spectrin-associated autosomal recessive cerebellar ataxia (ORPHA:352403, occasional)
- SQSTM1: Amyotrophic lateral sclerosis (ORPHA:803, frequent)
- SRD5A3: SRD5A3-congenital disorder of glycosylation (OMIM:612379, 2/7)
- SRPX2: Bilateral perisylvian polymicrogyria (ORPHA:98889, frequent)
- STAG2 (STAG2 cohesin complex component): Alobar holoprosencephaly (ORPHA:93925, frequent); Semilobar holoprosencephaly (ORPHA:220386, frequent)
- STIL: Midline interhemispheric variant of holoprosencephaly (ORPHA:93926, frequent); Lobar holoprosencephaly (ORPHA:93924, occasional); Alobar holoprosencephaly (ORPHA:93925, frequent); 1 more
- STN1: cerebroretinal microangiopathy with calcifications and cysts 2 (OMIM:617341, 1/2)
- STUB1: autosomal recessive spinocerebellar ataxia 16 (OMIM:615768, occasional)
- STX1A: Williams syndrome (ORPHA:904, frequent)
- STXBP1: STXBP1-related developmental and epileptic encephalopathy (ORPHA:599373, very rare)
- SUCLA2: mitochondrial DNA depletion syndrome, encephalomyopathic form with methylmalonic aciduria (OMIM:612073)
- SUMF1: mucosulfatidosis (OMIM:272200)
- SUZ12: Weaver syndrome (ORPHA:3447, very frequent)
- SVBP: neurodevelopmental disorder with ataxia, hypotonia, and microcephaly (OMIM:618569, 7/8)
- SYNE1: Autosomal recessive ataxia, Beauce type (ORPHA:88644, frequent); autosomal recessive ataxia, Beauce type (OMIM:610743, very rare)
- SYNGAP1: Non-specific early-onset epileptic encephalopathy (ORPHA:442835, occasional)
- SYNJ1: Young-onset Parkinson disease (ORPHA:2828, occasional); Non-specific early-onset epileptic encephalopathy (ORPHA:442835, occasional)
- SZT2: Non-specific early-onset epileptic encephalopathy (ORPHA:442835, occasional)
- TAF1: intellectual developmental disorder, X-linked, syndromic 33 (OMIM:300966, 4/11)
- TAF15: Amyotrophic lateral sclerosis (ORPHA:803, frequent)
- TAF2: microcephaly-thin corpus callosum-intellectual disability syndrome (OMIM:615599, 3/4); Microcephaly-thin corpus callosum-intellectual disability syndrome (ORPHA:397951, frequent)
- TAF4: intellectual developmental disorder, autosomal dominant 73 (OMIM:620450, 1/1)
- TARDBP: Amyotrophic lateral sclerosis (ORPHA:803, frequent); amyotrophic lateral sclerosis type 10 (OMIM:612069)
- TARS1: Trichothiodystrophy (ORPHA:33364, occasional)
- TBC1D20: Micro syndrome (ORPHA:2510, very frequent)
- TBC1D23: pontocerebellar hypoplasia, type 11 (OMIM:617695, 7/7)
- TBCB: neurodevelopmental disorder with behavioral abnormalities and childhood-onset spastic paraplegia (OMIM:621382, 7/7)
- TBCD (tubulin folding cofactor D): Early-onset progressive diffuse brain atrophy-microcephaly-muscle weakness-optic atrophy syndrome (ORPHA:496641, very frequent)
- TBCE: encephalopathy, progressive, with amyotrophy and optic atrophy (OMIM:617207, 6/6)
- TBK1: Amyotrophic lateral sclerosis (ORPHA:803, frequent)
- TBL2: Williams syndrome (ORPHA:904, frequent)
- TBP: Spinocerebellar ataxia type 17 (ORPHA:98759, frequent)
- TCF20: developmental delay with variable intellectual impairment and behavioral abnormalities (OMIM:618430)
- TCTN2 (tectonic family member 2): Joubert syndrome 24 (OMIM:616654, 1/1)
- TELO2: TELO2-related intellectual disability-neurodevelopmental disorder (OMIM:616954, 1/6); TELO2-related intellectual disability-neurodevelopmental disorder (ORPHA:488642, frequent)
- TFG: Autosomal recessive spastic paraplegia type 57 (ORPHA:431329, very frequent)
- TGFB1: inflammatory bowel disease, immunodeficiency, and encephalopathy (OMIM:618213, 1/3)
- TGIF1: Midline interhemispheric variant of holoprosencephaly (ORPHA:93926, frequent); Lobar holoprosencephaly (ORPHA:93924, occasional); Alobar holoprosencephaly (ORPHA:93925, frequent); 1 more
- THOC2: intellectual developmental disorder, X-linked, syndromic, Kumar type (OMIM:300957, 5/38)
- TIMM50: 3-methylglutaconic aciduria type 9 (OMIM:617698, very rare); 3-methylglutaconic aciduria type 9 (ORPHA:505216, occasional)
- TIMM8A: deafness dystonia syndrome (OMIM:304700)
- TMEM270: Williams syndrome (ORPHA:904, frequent)
- TMEM67: COACH syndrome 1 (OMIM:216360)
- TNR: neurodevelopmental disorder, nonprogressive, with spasticity and transient opisthotonus (OMIM:619653, 11/13)
- TOE1 (target of EGR1, exonuclease): Pontocerebellar hypoplasia type 7 (ORPHA:284339, occasional); pontocerebellar hypoplasia type 7 (OMIM:614969, 7/10)
- TP53RK: Galloway-Mowat syndrome 4 (OMIM:617730, 1/4)
- TPI1: triosephosphate isomerase deficiency (OMIM:615512)
- TPK1: childhood encephalopathy due to thiamine pyrophosphokinase deficiency (OMIM:614458, 2/5)
- TPRKB: Galloway-Mowat syndrome 5 (OMIM:617731, 2/2)
- TRAK1: Non-specific early-onset epileptic encephalopathy (ORPHA:442835, occasional); developmental and epileptic encephalopathy, 68 (OMIM:618201)
- TRAPPC12: Early-onset progressive encephalopathy-hearing loss-pons hypoplasia-brain atrophy syndrome (ORPHA:500144, frequent)
- TREM2: Amyotrophic lateral sclerosis (ORPHA:803, frequent); Nasu-Hakola disease (ORPHA:2770, frequent); polycystic lipomembranous osteodysplasia with sclerosing leukoencephalopathy 1 (OMIM:221770)
- TREX1: Aicardi-Goutieres syndrome 1 (OMIM:225750, 2/2); Aicardi-Goutières syndrome (ORPHA:51, very frequent)
- TRIM32: Bardet-Biedl syndrome (ORPHA:110, occasional)
- TRIM8: Early infantile developmental and epileptic encephalopathy (ORPHA:1934, occasional)
- TRIT1: combined oxidative phosphorylation deficiency 35 (OMIM:617873, 1/1)
- TRMT5: combined oxidative phosphorylation defect type 26 (OMIM:616539, 2/2)
- TSEN15: Pontocerebellar hypoplasia type 2 (ORPHA:2524, occasional)
- TSEN2 (tRNA splicing endonuclease subunit 2): pontocerebellar hypoplasia type 2B (OMIM:612389, 1/1); Pontocerebellar hypoplasia type 2 (ORPHA:2524, occasional)
- TSEN34: Pontocerebellar hypoplasia type 2 (ORPHA:2524, occasional)
- TSEN54: pontocerebellar hypoplasia type 4 (OMIM:225753); Pontocerebellar hypoplasia type 2 (ORPHA:2524, occasional)
- TTC8: Bardet-Biedl syndrome (ORPHA:110, occasional)
- TTR: amyloidosis, hereditary systemic 1 (OMIM:105210)
- TUBA1A: Lissencephaly due to TUBA1A mutation (ORPHA:171680, frequent)
- TUBA4A: spastic ataxia 11, autosomal dominant (OMIM:621226, 5/10)
- TUBB3: complex cortical dysplasia with other brain malformations 1 (OMIM:614039, 2/9); Cortical dysgenesis with pontocerebellar hypoplasia due to TUBB3 mutation (ORPHA:300570, frequent)
- TUBB4A: leukodystrophy, hypomyelinating, 6 (OMIM:612438, 11/11)
- TUBGCP2: pachygyria, microcephaly, developmental delay, and dysmorphic facies, with or without seizures (OMIM:618737, 1/5)
- TUFM: combined oxidative phosphorylation defect type 4 (OMIM:610678)
- TXN2: combined oxidative phosphorylation deficiency 29 (OMIM:616811)
- TYROBP: Nasu-Hakola disease (ORPHA:2770, frequent); polycystic lipomembranous osteodysplasia with sclerosing leukoencephalopathy 1 (OMIM:221770)
- UBA5: Non-specific early-onset epileptic encephalopathy (ORPHA:442835, occasional); developmental and epileptic encephalopathy, 44 (OMIM:617132, 8/9)
- UBQLN2: Amyotrophic lateral sclerosis (ORPHA:803, frequent)
- UBTF: childhood-onset motor and cognitive regression syndrome with extrapyramidal movement disorder (OMIM:617672, 6/7); Childhood-onset motor and cognitive regression syndrome with extrapyramidal movement disorder (ORPHA:500180, frequent)
- UCHL1: Young-onset Parkinson disease (ORPHA:2828, occasional)
- UFC1: neurodevelopmental disorder with spasticity and poor growth (OMIM:618076, 2/8)
- UFM1 (ubiquitin fold modifier 1): leukodystrophy, hypomyelinating, 14 (OMIM:617899)
- UFSP2: Non-specific early-onset epileptic encephalopathy (ORPHA:442835, occasional)
- UGDH: developmental and epileptic encephalopathy, 84 (OMIM:618792, 13/30)
- UGGT1: Congenital disorder of glycosylation, type IICC (OMIM:621381, 1/1)
- UGP2: developmental and epileptic encephalopathy, 83 (OMIM:618744, 7/18)
- UNC13A: Amyotrophic lateral sclerosis (ORPHA:803, frequent)
- UNC80: hypotonia, infantile, with psychomotor retardation and characteristic facies 2 (OMIM:616801)
- VAPB: Amyotrophic lateral sclerosis (ORPHA:803, frequent)
- VCP: frontotemporal dementia and/or amyotrophic lateral sclerosis 6 (OMIM:613954); Amyotrophic lateral sclerosis (ORPHA:803, frequent)
- VPS11: leukodystrophy, hypomyelinating, 12 (OMIM:616683); VPS11-related autosomal recessive hypomyelinating leukodystrophy (ORPHA:466934, frequent)
- VPS13C: Young-onset Parkinson disease (ORPHA:2828, occasional); autosomal recessive early-onset Parkinson disease 23 (OMIM:616840, 1/3)
- VPS13D: autosomal recessive cerebellar ataxia-saccadic intrusion syndrome (OMIM:607317, 3/6)
- VPS37D: Williams syndrome (ORPHA:904, frequent)
- VPS4A: cerebellar hypoplasia-intellectual disability-congenital microcephaly-dystonia-anemia-growth retardation syndrome (OMIM:619273, 4/5)
- VPS53: pontocerebellar hypoplasia type 2E (OMIM:615851, 2/2)
- VRK1: Pontocerebellar hypoplasia type 1 (ORPHA:2254, occasional)
- WASHC4 (WASH complex subunit 4): intellectual developmental disorder, autosomal recessive 43 (OMIM:615817, 1/7)
- WDPCP: Bardet-Biedl syndrome (ORPHA:110, occasional)
- WDR4: microcephaly, growth deficiency, seizures, and brain malformations (OMIM:618346, 1/2)
- WDR45B: neurodevelopmental disorder with spastic quadriplegia and brain abnormalities with or without seizures (OMIM:617977, 1/6)
- WDR73: Galloway-Mowat syndrome 1 (OMIM:251300, 9/15); CAMOS syndrome (ORPHA:83472, frequent)
- WWOX: developmental and epileptic encephalopathy, 28 (OMIM:616211, 13/19); autosomal recessive spinocerebellar ataxia 12 (OMIM:614322, 2/2)
- XPA (XPA, DNA damage recognition and repair factor): Xeroderma pigmentosum (ORPHA:910, occasional); xeroderma pigmentosum group A (OMIM:278700)
- XPC: Xeroderma pigmentosum (ORPHA:910, occasional)
- YIF1B: Kaya-Barakat-Masson syndrome (OMIM:619125, 6/6)
- YWHAG: Non-specific early-onset epileptic encephalopathy (ORPHA:442835, occasional)
- ZBTB11: intellectual developmental disorder, autosomal recessive 69 (OMIM:618383, 3/3)
- ZC4H2: Wieacker-Wolff syndrome, female-restricted (OMIM:301041); Wieacker-Wolff syndrome (OMIM:314580)
- ZEB2: Mowat-Wilson syndrome due to a ZEB2 point mutation (ORPHA:261552, frequent); Mowat-Wilson syndrome due to monosomy 2q22 (ORPHA:261537, frequent)
- ZFYVE26: Kjellin syndrome (ORPHA:100996, frequent)
- ZIC2: Midline interhemispheric variant of holoprosencephaly (ORPHA:93926, frequent); Lobar holoprosencephaly (ORPHA:93924, occasional); Alobar holoprosencephaly (ORPHA:93925, frequent); 1 more
- ZNF335: microcephalic primordial dwarfism due to ZNF335 deficiency (OMIM:615095)
- ZNF592: CAMOS syndrome (ORPHA:83472, frequent)

Genes in whose patients this phenotype was looked for and not seen (13):
- ELFN1 : Dursun-Ozgul neurodevelopmental syndrome (OMIM:621344, 0/7)
- KLHL20 : neurodevelopmental disorder with early-onset seizures, facial dysmorphism, and behavioral abnormalities (OMIM:621390, 0/11)
- EMILIN1 (elastin microfibril interfacer 1): arterial tortuosity-bone fragility syndrome (OMIM:620908, 0/6)
- MDGA2 : developmental and epileptic encephalopathy 122 (OMIM:621608, 0/1)
- AQP4 : megalencephalic leukoencephalopathy with subcortical cysts 4, remitting (OMIM:620448, 0/2)
- SPG11 : Charcot-Marie-Tooth disease axonal type 2X (OMIM:616668, 0/29)
- KDM6B (lysine demethylase 6B): neurodevelopmental disorder with coarse facies and mild distal skeletal abnormalities (OMIM:618505, 0/51)
- WARS1 (tryptophanyl-tRNA synthetase 1): neurodevelopmental disorder with microcephaly and speech delay, with or without brain abnormalities (OMIM:620317, 0/4)
- INPP5E (inositol polyphosphate-5-phosphatase E): MORM syndrome (OMIM:610156, 0/14)
- CACHD1 (cache domain containing 1): Davis-Wells syndrome (OMIM:621566, 0/4)
- RNU2-2 (RNA, U2 small nuclear 2): developmental and epileptic encephalopathy 119 (OMIM:621304, 0/7)
- RNU5B-1 (RNA, U5B small nuclear 1): neurodevelopmental disorder with seizures and joint laxity (OMIM:621302, 0/6)
- SPTAN1 : DEVELOPMENTAL DELAY WITH OR WITHOUT EPILEPSY (OMIM:620540, 0/13)

Further genes annotated to more specific terms (260):
FLNA, CACNA1C, ATL1, FCSK, CAMLG, COG2, BICD2, RNF220, TTI1, L2HGDH, KARS1, WDR26, VAMP1, SOX4, TSPOAP1, PGBD5, PAFAH1B1, JKAMP, PTS, PNPT1, CFAP20, CCDC88C, KCNQ2, SPTLC2, PLAA,
ATN1, XPO1, APC, AFF3, AP5Z1, LIAS, MTFMT, TUBG1, SPTSSA, APC2, PRRT2, CLIC2, ATPAF2, KIF5C, NEXMIF, WDR45, LMX1B, CTNNA2, FLRT1, ZSWIM6, FSD1L, BCOR, COX15, ERCC1, PAX3,
CAPN1, CPT1C, DNAJC19, RPS6KA3, PSAT1, EXOC2, MTPAP, NDUFAF4, AHDC1, MINPP1, RNF170, SELENOI, UBE4A, VPS37A, EARS2, NSRP1, PLCB4, TEFM, PSEN1, WARS2, SLC4A10, DSTYK, CTCF, ATP5MK, MRAP,
VPS41, TMTC3, EPG5, KIDINS220, FA2H, GAMT, COXFA4, INPP4A, AASS, SLC33A1, MOCS1, GJB1, ACER3, ARSI, SEC31A, KANK1, ATP5F1D, SATB2, MRM2, NALCN, VWA3B, TDP1, INPP5K, CRNKL1, ATP5MC3,
OSTM1, COX18, DYNC1H1, KCNJ6, ATP5F1E, WDR62, SLC30A10, COQ5, NIPA1, POLR3GL, TRMT2B, MCOLN1, EXTL3, TECPR2, ALG9, UBAP1, GSS, HMBS, PRDM13, SLC18A2, CRLF1, PET100, MRPS22, BTD, RPS6KC1,
REEP1, DBT, SV2A, HPDL, DPH5, LIPT2, NFU1, MRE11, TMEM63C, TAF8, ASPM, USP8, GATAD2B, KLHL20, KCNA4, LAMB1, PPIL1, MSL2, STAMBP, ATXN10, WDR48, ZFR, LRRC7, TRAPPC4, MED16,
TACO1, SORD, CDC40, DYM, TMEM222, MTHFR, TANGO2, KLC2, NT5C2, FARS2, LYST, NAXD, GM2A, AIFM1, ASCC3, SHQ1, MFSD2A, SIGMAR1, RTN2, KIF5A, DDHD2, GOT2, PDHX, REPS1, EDNRB,
EIF2AK1, APOE, PRUNE1, PCDH12, GNE, AIMP1, GCDH, KY, BCL11A, AMFR, SPTLC1, LIPT1, B4GALNT1, COLGALT1, CYP7B1, SPTAN1, DARS1, RAP1GDS1, BCKDHB, MT-ATP8, ATP5F1A, GJC2, LONP1, MSL3, HECTD4,
ARG1, ALG3, ZNF668, FBLN1, VPS50, ALG11, GSX2, CYP2U1, PPFIBP1, HSPD1, SHMT2, TRMT10A, IDUA, ABHD16A, HUWE1, RARS1, CLN8, SLC35A2, ELFN1, SOX2, PSMC1, KPNA3, HSD17B4, PLAAT3, ATP6V0A1,
CAMK2B, WASHC5, SCN4A, NDUFA13, CARS2, ATP2B3, DDHD1, RERE, SIX6, SETX, ELP2, COA8, NDE1, COASY, ERCC8, CLCN4, NAA10, WLS, ASNS, MAPT, ATP5PO, PRPS1, SLC19A3, RFXANK, NDUFA8,
TCEAL1, REL, KIF2A, MOCS2, TMX2, GRIK2, MED13L, INTS8, PHACTR1, TTC19
